# gametophyte development

Organism: Arabidopsis thaliana
Source: Gene Ontology annotations
Aspect: biological process
Further genes annotated only to more specific terms: 482
Evidence codes: IEA electronic annotation; IGI genetic interaction; IMP mutant phenotype

The process whose specific outcome is the progression of the gametophyte over time, from its formation to the mature structure. The gametophyte is the gamete-producing individual or phase in the life cycle having alternation of generations. An example of this process is found in Arabidopsis thaliana.

Genes annotated directly (25):
- BAM2: acts upstream of or within, IGI with BAM2, BAM1 PMID:16367950 | involved in, IEA
- AT3G49080 (Ribosomal protein S5 domain 2-like superfamily protein): involved in, IMP PMID:29312411
- CDT1A (CDT1-like protein A): acts upstream of or within, IMP PMID:22773747
- AT5G17410 (Spc97 / Spc98 family of spindle pole body (SBP) component): involved in, IMP PMID:19509058
- AT2G43090 (Aconitase/3-isopropylmalate dehydratase protein): involved in, IMP PMID:20663849
- ABCB19 (ATP binding cassette subfamily B19): acts upstream of or within, IMP PMID:35512423
- RBR1 (retinoblastoma-related 1): involved in, IMP PMID:18976913
- BAM1: acts upstream of or within, IGI with BAM2, BAM1 PMID:16367950 | involved in, IEA
- NPC6 (non-specific phospholipase C6): acts upstream of or within, IGI with NPC2 PMID:29655284
- MOB1-like (Mob1/phocein family protein): involved in, IMP PMID:21641974
- CDT1B (CDT1-like protein B): acts upstream of or within, IMP PMID:22773747
- CDC2 (cell division control 2): acts upstream of or within, IMP PMID:17764501
- emb2734 (ARM repeat superfamily protein): acts upstream of or within, IMP PMID:32086364
- ABCB1 (ATP binding cassette subfamily B1): acts upstream of or within, IMP PMID:35512423
- AGK2 (guanylate kinase): involved in, IGI with GK-1 PMID:17727616
- HIK (ATP binding microtubule motor family protein): acts upstream of or within, IGI with TES PMID:15569152
- CDC45 (cell division cycle 45): acts upstream of or within, IMP PMID:14660803
- GCD1 (ribosomal protein L20): acts upstream of or within, IMP PMID:23085019
- TES (ATP binding microtubule motor family protein): acts upstream of or within, IGI with HIK PMID:15569152
- SEC22 (Synaptobrevin family protein): acts upstream of or within, IMP PMID:21205036
- NPC2 (non-specific phospholipase C2): acts upstream of or within, IGI with NPC6 PMID:29655284
- AT5G26290 (TRAF-like family protein): acts upstream of or within, IMP PMID:28939625
- GPAT9 (glycerol-3-phosphate acyltransferase 9): involved in, IMP PMID:26586834
- GK-1 (guanylate kinase 1): involved in, IGI with AGK2 PMID:17727616
- TWD1 (FKBP-type peptidyl-prolyl cis-trans isomerase family protein): acts upstream of or within, IMP PMID:35512423

Identifier: GO:0048229
Parent terms: is a multicellular organism development; is a plant gross anatomical part developmental process
Child terms with annotated genes: embryo sac development (159); pollen development (391)
